# cytokine metabolic process

Organism: Homo sapiens
Source: Harmonizome dataset GO Biological Process Annotations 2015
Set type: biological process

The chemical reactions and pathways involving cytokines, any of a group of proteins or glycoproteins that function to control the survival, growth and differentiation of tissues and cells, and which have autocrine and paracrine activity. (Gene Ontology, GO_0042107)

Genes (21):
- PAWR (pro-apoptotic WT1 regulator)
- IL4 (interleukin 4)
- CMA1 (chymase 1)
- STAR (steroidogenic acute regulatory protein)
- IL12B (interleukin 12B)
- CD28 (CD28 molecule)
- IL1RAP (interleukin 1 receptor accessory protein)
- NOD1 (nucleotide binding oligomerization domain containing 1)
- IL18 (interleukin 18)
- TREM1 (triggering receptor expressed on myeloid cells 1)
- PCSK5 (proprotein convertase subtilisin/kexin type 5)
- IRF9 (interferon regulatory factor 9)
- IFNAR1 (interferon alpha and beta receptor subunit 1)
- CYP11A1 (cytochrome P450 family 11 subfamily A member 1)
- CEBPE (CCAAT enhancer binding protein epsilon)
- TNFSF15 (TNF superfamily member 15)
- IRF7 (interferon regulatory factor 7)
- IL19 (interleukin 19)
- BCL10 (BCL10 immune signaling adaptor)
- IRF3 (interferon regulatory factor 3)
- IL17F (interleukin 17F)

Link: http://amigo.geneontology.org/amigo/term/GO:0042107
